# quinoline

Organism: Homo sapiens
Source: Harmonizome dataset CTD Gene-Chemical Interactions
Set type: chemical
Association: gene-chemical associations by manual literature curation
Measurement: association by literature curation

The simplest member of the quinoline class of compounds, comprising a benzene ring ortho fused to C-2 and C-3 of a pyridine ring. (Chemical Entities of Biological Interest Ontology, CHEBI_17362)

Genes (65):
- CDKN1A (cyclin dependent kinase inhibitor 1A)
- NACA (nascent polypeptide associated complex subunit alpha)
- PRKAR1A (protein kinase cAMP-dependent type I regulatory subunit alpha)
- DNMT1 (DNA methyltransferase 1)
- ANXA1 (annexin A1)
- PSMD4 (proteasome 26S subunit ubiquitin receptor, non-ATPase 4)
- TP53 (tumor protein p53)
- ANP32A (acidic nuclear phosphoprotein 32 family member A)
- NME2 (NME/NM23 nucleoside diphosphate kinase 2)
- FUBP1 (far upstream element binding protein 1)
- SERPINB1 (serpin family B member 1)
- PSMC5 (proteasome 26S subunit, ATPase 5)
- LTA4H (leukotriene A4 hydrolase)
- YBX1 (Y-box binding protein 1)
- EEF1G (eukaryotic translation elongation factor 1 gamma)
- CDKN2A (cyclin dependent kinase inhibitor 2A)
- OLA1 (Obg like ATPase 1)
- MAP3K8 (mitogen-activated protein kinase kinase kinase 8)
- MAPK8 (mitogen-activated protein kinase 8)
- TLR8 (toll like receptor 8)
- ACOT7 (acyl-CoA thioesterase 7)
- LMNA (lamin A/C)
- ITGB3 (integrin subunit beta 3)
- WDR1 (WD repeat domain 1)
- NAMPT (nicotinamide phosphoribosyltransferase)
- TIMP3 (TIMP metallopeptidase inhibitor 3)
- RCN2 (reticulocalbin 2)
- CSDE1 (cold shock domain containing E1)
- RRM1 (ribonucleotide reductase catalytic subunit M1)
- PDHA1 (pyruvate dehydrogenase E1 subunit alpha 1)
- BTF3 (basic transcription factor 3)
- CNDP2 (carnosine dipeptidase 2)
- CYP2E1 (cytochrome P450 family 2 subfamily E member 1)
- PDAP1 (PDGFA associated protein 1)
- EEF2 (eukaryotic translation elongation factor 2)
- ANXA2 (annexin A2)
- F2R (coagulation factor II thrombin receptor)
- CCNB1 (cyclin B1)
- DNMT3A (DNA methyltransferase 3 alpha)
- DNMT3B (DNA methyltransferase 3 beta)
- MAP3K20 (mitogen-activated protein kinase kinase kinase 20)
- PPARG (peroxisome proliferator activated receptor gamma)
- CYP1A2 (cytochrome P450 family 1 subfamily A member 2)
- MAP2K1 (mitogen-activated protein kinase kinase 1)
- FSCN1 (fascin actin-bundling protein 1)
- RANBP1 (RAN binding protein 1)
- CYP2A6 (cytochrome P450 family 2 subfamily A member 6)
- PPARA (peroxisome proliferator activated receptor alpha)
- HNRNPL (heterogeneous nuclear ribonucleoprotein L)
- CBX3 (chromobox 3)
- AIF1 (allograft inflammatory factor 1)
- MTHFD2 (methylenetetrahydrofolate dehydrogenase (NADP+ dependent) 2, methenyltetrahydrofolate cyclohydrolase)
- GRM1 (glutamate metabotropic receptor 1)
- CASP3 (caspase 3)
- PSMD7 (proteasome 26S subunit, non-ATPase 7)
- PAICS (phosphoribosylaminoimidazole carboxylase and phosphoribosylaminoimidazolesuccinocarboxamide synthase)
- TNF (tumor necrosis factor)
- SERPINB5 (serpin family B member 5)
- LGALS3 (galectin 3)
- E2F1 (E2F transcription factor 1)
- TXNDC5 (thioredoxin domain containing 5)
- PSMA3 (proteasome 20S subunit alpha 3)
- ITGA5 (integrin subunit alpha 5)
- PSMC1 (proteasome 26S subunit, ATPase 1)
- PLPBP (pyridoxal phosphate binding protein)

Link: http://ctdbase.org/detail.go?type=chem&acc=C037219
